opiate dependence
Homo sapiens, DISEASES (Jensen lab), experiments channel; confidence from 1 to 5

A drug dependence that involves the continued use of opiate drugs despite despite problems related to use of the substance.

Identifier: DOID:2559
Synonyms: Disorder, Opioid-Related; Narcotic Abuse; Narcotic Abuses; Narcotic Addiction; Narcotic Dependence; ODS1
Parent terms: is a Narcotic-Related Disorders; is a drug dependence
Child terms with annotated genes: heroin dependence (4)

Genes annotated directly (2):
- LYSMD3 (LysM domain containing 3): confidence 2, TIGA
- ADGRV1 (adhesion G protein-coupled receptor V1): confidence 2, TIGA

Genes annotated directly: confidence 1, TIGA (5):
DYM, CNIH3, C18orf32, RPL17, LIPG

Further genes annotated to more specific terms (4):
- AGBL4 (AGBL carboxypeptidase 4)
- ANKS1B (ankyrin repeat and sterile alpha motif domain containing 1B)
- CTNNA2 (catenin alpha 2)
- GARIN6 (golgi associated RAB2 interactor family member 6)
